Organism: Homo sapiens
Source: Human Phenotype Ontology gene annotations

Genes with this phenotype in their diseases (3):
- GAMT (guanidinoacetate N-methyltransferase): guanidinoacetate methyltransferase deficiency (OMIM:612736)
- GATM (glycine amidinotransferase): L-Arginine:glycine amidinotransferase deficiency (ORPHA:35704, frequent); AGAT deficiency (OMIM:612718, 12/12)
- SLC6A8 (solute carrier family 6 member 8): creatine transporter deficiency (OMIM:300352, 4/4)

Phenotype: Reduced brain creatine level by MRS
A decrease in the level of creatine in the brain identified by magnetic resonance spectroscopy (MRS).
Identifier: HP:0025051
Synonyms: Low brain creatine phosphate; Reduced brain creatine level by magnetic resonance spectroscopy
Parent terms: is a Abnormal brain creatine level by MRS
